GO0051453 regulation of intracellular ph
Homo sapiens, miEAA, miRWalk GO mature

microRNAs (24):
- hsa-miR-331-3p
- hsa-miR-93-5p
- hsa-miR-320b
- hsa-miR-92a-3p
- hsa-miR-615-3p
- hsa-miR-423-5p
- hsa-let-7f-5p
- hsa-miR-17-5p
- hsa-miR-125b-5p
- hsa-miR-124-3p
- hsa-miR-106b-5p
- hsa-miR-24-3p
- hsa-miR-744-5p
- hsa-miR-324-5p
- hsa-miR-339-3p
- hsa-miR-16-5p
- hsa-miR-151a-5p
- hsa-miR-320a-3p
- hsa-miR-652-3p
- hsa-miR-122-5p
- hsa-miR-629-3p
- hsa-miR-324-3p
- hsa-miR-101-3p
- hsa-miR-193b-3p
